Phenazopyridine hydrochloride
Homo sapiens, DSigDB

Evidence: text mining of abstracts

Genes named with it (13):
- SLC7A1 (solute carrier family 7 member 1): PMID 22827614, 24426226, 22736896, 23716888, 22549309, 21821020
- JUP (junction plakoglobin): PMID 22307498, 23010721, 21435121, 23563537, 20930374, 24159304
- IL6 (interleukin 6): PMID 22286833, 19864106, 22897936, 22897936, 21205225, 20023693
- TNF (tumor necrosis factor): PMID 21999347, 22129469, 22129469, 23783067, 20023693, 20023693
- GCG (glucagon): PMID 19919832, 21824258, 21824258, 21824258, 23616560, 23616560
- GPX1 (glutathione peroxidase 1): PMID 22827614, 22736896, 22549309, 21821020, 22346139, 20828319
- TAS1R3 (taste 1 receptor member 3): PMID 24122321, 22427794, 23943043, 21389722, 21422378, 22008743
- INS (insulin): PMID 23750536, 21042817, 21196308, 21389726, 23466813, 24732778
- LEP (leptin): PMID 21471280, 25030027, 24410812, 24502529, 21389726, 22444524
- TM9SF1 (transmembrane 9 superfamily member 1): PMID 20926326, 22788748, 23893080, 23532098, 21372726, 23284710
- LDHA (lactate dehydrogenase A): PMID 23716888, 22549309, 22560595, 22190932, 22809473
- ACP2 (acid phosphatase 2, lysosomal): PMID 22117084, 22427794, 23943043, 21422378, 22008743
- PNPLA3 (patatin like domain 3, 1-acylglycerol-3-phosphate O-acyltransferase): PMID 25030027, 24410812, 19864106, 22897936, 21549692, 23320041
